positive regulation of stress fiber assembly
Homo sapiens, miEAA, miRPathDB GO Biological process mature

microRNAs (14):
hsa-miR-224-5p, hsa-miR-133a-5p, hsa-miR-199a-5p, hsa-miR-133b, hsa-miR-625-3p, hsa-miR-200b-3p, hsa-miR-206, hsa-miR-135a-5p, hsa-miR-133a-3p, hsa-miR-200c-3p, hsa-miR-135b-5p, hsa-miR-124-3p, hsa-miR-138-5p, hsa-miR-1-3p
